Relations of Homo sapiens TRIM24 in MSigDB transcription factor motif sets, through Pathway Commons

TRIM24 has its expression controlled by GTF3A; LEF1; LHX3; PRRX2; SP1; VSX1.